Organism: Saccharomyces cerevisiae S288C
Source: Alliance of Genome Resources disease annotations
Evidence codes: IEA electronic annotation

Associated genes (2):
- CTP1 (Ctp1p): implicated via orthology, IEA based on SLC25A1 (Hsa), sea (Dme)
- MRX20 (Mrx20p): implicated via orthology, IEA based on SLC25A1 (Hsa), sea (Dme)

Disease: combined D-2- and L-2-hydroxyglutaric aciduria
A 2-hydroxyglutaric aciduria characterized by neonatal-onset encephalopathy with severe hypotonia, intractable seizures, respiratory distress, and lack of psychomotor development resulting in early death that has material basis in homozygous or compound heterozygous mutation in the SLC25A1 gene on chromosome 22q11.21.
Identifier: DOID:0111619
Synonyms: combined D-2-hydroxyglutaric acidemia and L-2-hydroxyglutaric acidemia; combined D-2-hydroxyglutaric aciduria and L-2-hydroxyglutaric aciduria; combined D,L-2-hydroxyglutaric aciduria; D2L2AD; D,L-2-HGA; D,L-2-hydroxyglutaric acidemia
Parent terms: is a 2-hydroxyglutaric aciduria; is a autosomal recessive disease
